# craniosynostosis

Organism: Caenorhabditis elegans
Source: Alliance of Genome Resources disease annotations
Evidence codes: IEA electronic annotation

A synostosis that results in premature fusion located in skull.

Associated genes (8):
- vab-15 (Homeobox protein vab-15): implicated via orthology, IEA based on MSX2 (Hsa), Msx2 (Mmu)
- fln-1 (Calponin-homology (CH) domain-containing protein;FiLamiN (actin binding protein) homolog): implicated via orthology, IEA based on FLNA (Hsa)
- gsa-1 (Guanine nucleotide-binding protein G(s) subunit alpha): implicated via orthology, IEA based on gnas (Dre)
- ceh-53 (Homeobox domain-containing protein): implicated via orthology, IEA based on ALX4 (Hsa)
- bbs-9 (Protein pthb1 homolog): implicated via orthology, IEA based on BBS9 (Hsa)
- egl-15 (Myoblast growth factor receptor egl-15;receptor protein-tyrosine kinase): implicated via orthology, IEA based on FGFR2 (Hsa), FGFR3 (Hsa)
- alr-1 (Homeobox ARX homolog alr-1): implicated via orthology, IEA based on ALX4 (Hsa)
- tax-6 (Serine/threonine-protein phosphatase 2B catalytic subunit): implicated via orthology, IEA based on PPP3CA (Hsa)

Further genes annotated to more specific terms (41):
che-11, daf-1, daf-10, daf-4, dhod-1, dhs-29, dyf-2, dyf-5, eftu-2, emb-8, fkh-8, hlh-2, hlh-8, ifta-1, M04D5.1, myo-1, myo-2, myo-3, myo-5, pdi-1, pdi-2, ref-2, rpac-19, rpac-40, rpoa-1,
rpoa-2, rps-23, rps-28, sap-49, sec-12, sec-24.1, sftb-2, sma-2, sma-6, src-1, src-2, tag-68, tra-1, tsr-2, unc-54, ztf-14

Identifier: DOID:2340
Synonyms: acrocephaly; Brachycephaly; craniostenoses; Craniostenosis; craniosynostoses; Craniosynostosis, nonsyndromic unicoronal
Parent terms: is a synostosis; is a Craniofacial Abnormalities
Child terms with annotated genes: Loeys-Dietz syndrome (4); cranioectodermal dysplasia (6); Beare-Stevenson cutis gyrata syndrome (1); Cole-Carpenter syndrome (4); Muenke syndrome (1); craniosynostosis 7 (1); craniosynostosis 6 (1); craniosynostosis 2 (1); craniosynostosis 1 (1); craniosynostosis 3 (1); brachycephaly, trichomegaly, and developmental delay (1); craniosynostosis-scoliosis syndrome (1); frontonasal dysplasia 2 (2); Antley-Bixler syndrome (2); Jackson-Weiss syndrome (1); acrocephalosyndactylia (4); Crouzon syndrome (20)
